# T-helper 1 type immune response

Organism: Mus musculus
Source: Gene Ontology annotations
Aspect: biological process
Evidence codes: IBA biological aspect of ancestor; IEA electronic annotation; IMP mutant phenotype; ISO sequence orthology; ISS sequence or structural similarity

An immune response which is associated with resistance to intracellular bacteria, fungi, and protozoa, and pathological conditions such as arthritis, and which is typically orchestrated by the production of particular cytokines by T-helper 1 cells, most notably interferon-gamma, IL-2, and lymphotoxin.

Genes annotated directly (7):
- Relb (Relb proto-oncogene, NFKB subunit): acts upstream of or within, IMP PMID:7845467
- Hras (Hras proto-oncogene, GTPase): acts upstream of or within, IMP PMID:21444916
- Bcl3 (B cell leukemia/lymphoma 3): acts upstream of or within, IMP PMID:9009202
- Il18bp (interleukin 18 binding protein): involved in, ISS; IBA; IEA; ISO
- Vegfa (vascular endothelial growth factor A): involved in, ISO
- Il18 (interleukin 18): involved in, IEA; ISO; ISS PMID:8766574
- Traf6 (TNF receptor-associated factor 6): acts upstream of or within, IMP PMID:14499111

Further genes annotated to more specific terms (20):
- Cracr2a (calcium release activated channel regulator 2A)
- Gadd45g (growth arrest and DNA-damage-inducible 45 gamma)
- Hmgb1 (high mobility group box 1)
- Il10 (interleukin 10)
- Il12a (interleukin 12a)
- Il12b (interleukin 12b)
- Il12rb1 (interleukin 12 receptor, beta 1)
- Il12rb2 (interleukin 12 receptor, beta 2)
- Il18r1 (interleukin 18 receptor 1)
- Il4 (interleukin 4)
- Jak2 (Janus kinase 2)
- Lef1 (lymphoid enhancer binding factor 1)
- Mtor (mechanistic target of rapamycin kinase)
- Nfkbiz (nuclear factor of kappa light polypeptide gene enhancer in B cells inhibitor, zeta)
- Sema4a (sema domain, immunoglobulin domain (Ig), transmembrane domain (TM) and short cytoplasmic domain, (semaphorin) 4A)
- Spn (sialophorin)
- Stat4 (signal transducer and activator of transcription 4)
- Stat6 (signal transducer and activator of transcription 6)
- Tbx21 (T-box 21)
- Tmem98 (transmembrane protein 98)

Identifier: GO:0042088
Synonyms: Th1 immune response
Parent terms: is a adaptive immune response based on somatic recombination of immune receptors built from immunoglobulin superfamily domains
Child terms with annotated genes: T-helper 1 cell differentiation (21)
